Organism: Homo sapiens
Source: Harmonizome dataset HMDB Metabolites of Enzymes
Set type: metabolite
Association: protein-metabolite associations by manual literature curation
Measurement: association by literature curation

Genes (33):
- CYP2D6 (cytochrome P450 family 2 subfamily D member 6 (gene/pseudogene))
- CYP2C18 (cytochrome P450 family 2 subfamily C member 18)
- CYP1B1 (cytochrome P450 family 1 subfamily B member 1)
- CYP3A5 (cytochrome P450 family 3 subfamily A member 5)
- CYP4Z1 (cytochrome P450 family 4 subfamily Z member 1)
- GPX5 (glutathione peroxidase 5)
- GPX6 (glutathione peroxidase 6)
- CYP2C8 (cytochrome P450 family 2 subfamily C member 8)
- CYP2J2 (cytochrome P450 family 2 subfamily J member 2)
- CYP2C9 (cytochrome P450 family 2 subfamily C member 9)
- GPX2 (glutathione peroxidase 2)
- CYP2A6 (cytochrome P450 family 2 subfamily A member 6)
- CYP3A4 (cytochrome P450 family 3 subfamily A member 4)
- CYP3A43 (cytochrome P450 family 3 subfamily A member 43)
- GPX7 (glutathione peroxidase 7)
- CYP4B1 (cytochrome P450 family 4 subfamily B member 1)
- CYP1A1 (cytochrome P450 family 1 subfamily A member 1)
- CYP2E1 (cytochrome P450 family 2 subfamily E member 1)
- CYP4X1 (cytochrome P450 family 4 subfamily X member 1)
- CYP1A2 (cytochrome P450 family 1 subfamily A member 2)
- CYP3A7 (cytochrome P450 family 3 subfamily A member 7)
- CYP2C19 (cytochrome P450 family 2 subfamily C member 19)
- CYP2A13 (cytochrome P450 family 2 subfamily A member 13)
- GPX4 (glutathione peroxidase 4)
- CYP2B6 (cytochrome P450 family 2 subfamily B member 6)
- GPX1 (glutathione peroxidase 1)
- ALOX15B (arachidonate 15-lipoxygenase type B)
- CYP2F1 (cytochrome P450 family 2 subfamily F member 1)
- GPX3 (glutathione peroxidase 3)
- ALOX15 (arachidonate 15-lipoxygenase)
- CYP19A1 (cytochrome P450 family 19 subfamily A member 1)
- CYP2S1 (cytochrome P450 family 2 subfamily S member 1)
- CYP2A7 (cytochrome P450 family 2 subfamily A member 7)

Set: 15(S)-HPETE
The (S)-enantiomer of 15-HPETE. (Chemical Entities of Biological Interest Ontology, CHEBI_15628)
Link: http://www.hmdb.ca/metabolites/HMDB04244
